Organism: Homo sapiens
Source: miEAA, miRTarBase mature

microRNAs (28):
hsa-miR-1-3p hsa-miR-200b-3p hsa-miR-200c-3p hsa-miR-206 hsa-miR-216b-5p hsa-miR-3191-5p hsa-miR-326 hsa-miR-329-3p hsa-miR-330-5p hsa-miR-335-5p hsa-miR-362-3p hsa-miR-3941 hsa-miR-429 hsa-miR-4299 hsa-miR-4456 hsa-miR-466 hsa-miR-4672 hsa-miR-518c-5p hsa-miR-548q hsa-miR-603 hsa-miR-613 hsa-miR-6764-3p hsa-miR-6824-3p hsa-miR-7153-3p hsa-miR-7978
hsa-miR-8063 hsa-miR-8084 hsa-miR-8485

microRNA set: FAM216B
